Gene list: Lung V2 (HLCA)-ann Level 3-Lymphatic EC Mature
Species: Homo sapiens
Database: Enrichr library Azimuth 2023
Set type: marker genes of a cell type
Resource: https://azimuth.hubmapconsortium.org/

Genes (9):
- CAVIN2 (caveolae associated protein 2)
- CCL21 (C-C motif chemokine ligand 21)
- CLDN5 (claudin 5)
- ECSCR (endothelial cell surface expressed chemotaxis and apoptosis regulator)
- GNG11 (G protein subunit gamma 11)
- IGFBP7 (insulin like growth factor binding protein 7)
- MMRN1 (multimerin 1)
- RAMP2 (receptor activity modifying protein 2)
- TM4SF1 (transmembrane 4 L six family member 1)
